Kinase: PIK3CB (phosphatidylinositol-4,5-bisphosphate 3-kinase catalytic subunit beta)
Organism: Homo sapiens
Source: KEA3, PhosphoSitePlus 2021 library
Content: substrates from PhosphoSitePlus

Substrates (1):
- PIK3CB (phosphatidylinositol-4,5-bisphosphate 3-kinase catalytic subunit beta)
